Organism: Homo sapiens
Source: Harmonizome dataset DISEASES Text-mining Gene-Disease Association Evidence Scores
Set type: disease
Association: gene-disease associations from automated text-mining of biomedical literature
Measurement: association by text-mining

Genes (142):
- SMPD1 (sphingomyelin phosphodiesterase 1)
- NPC1 (NPC intracellular cholesterol transporter 1)
- NPC2 (NPC intracellular cholesterol transporter 2)
- CD68 (CD68 molecule)
- CHIT1 (chitinase 1)
- SMPD2 (sphingomyelin phosphodiesterase 2)
- NPB (neuropeptide B)
- CD163 (CD163 molecule)
- HEXA (hexosaminidase subunit alpha)
- M6PR (mannose-6-phosphate receptor, cation dependent)
- UGCG (UDP-glucose ceramide glucosyltransferase)
- LYZ (lysozyme)
- STAB1 (stabilin 1)
- RAB9A (RAB9A, member RAS oncogene family)
- S100A9 (S100 calcium binding protein A9)
- FSCN3 (fascin actin-bundling protein 3)
- FSCN2 (fascin actin-bundling protein 2, retinal)
- NPC1L1 (NPC1 like intracellular cholesterol transporter 1)
- IL1RN (interleukin 1 receptor antagonist)
- HAVCR1 (hepatitis A virus cellular receptor 1)
- FSCN1 (fascin actin-bundling protein 1)
- GDI2 (GDP dissociation inhibitor 2)
- PLA2G15 (phospholipase A2 group XV)
- ABCA1 (ATP binding cassette subfamily A member 1)
- GBA1 (glucosylceramidase beta 1)
- CD1A (CD1a molecule)
- APOD (apolipoprotein D)
- MIR4315-1 (microRNA 4315-1)
- MIR4315-2 (microRNA 4315-2)
- LCAT (lecithin-cholesterol acyltransferase)
- PRSS30P (serine protease 30, pseudogene)
- CCL18 (C-C motif chemokine ligand 18)
- ACP3 (acid phosphatase 3)
- SLC75A1 (solute carrier family 75 member 1)
- PGM1 (phosphoglucomutase 1)
- ASAH1 (N-acylsphingosine amidohydrolase 1)
- VPS4A (vacuolar protein sorting 4 homolog A)
- GAA (alpha glucosidase)
- PSAP (prosaposin)
- CTSB (cathepsin B)
- UGT8 (UDP glycosyltransferase 8)
- LY96 (lymphocyte antigen 96)
- SERPINA4 (serpin family A member 4)
- ARSH (arylsulfatase family member H)
- GALC (galactosylceramidase)
- HCRT (hypocretin neuropeptide precursor)
- GAL3ST1 (galactose-3-O-sulfotransferase 1)
- GLB1 (galactosidase beta 1)
- LPA (lipoprotein(a))
- NR1H2 (nuclear receptor subfamily 1 group H member 2)
- TIMD4 (T cell immunoglobulin and mucin domain containing 4)
- NF1 (neurofibromin 1)
- TMPRSS13 (transmembrane serine protease 13)
- HMGCR (3-hydroxy-3-methylglutaryl-CoA reductase)
- PSMD4 (proteasome 26S subunit ubiquitin receptor, non-ATPase 4)
- SREBF1 (sterol regulatory element binding transcription factor 1)
- HSPBP1 (HSPA (Hsp70) binding protein 1)
- CALB1 (calbindin 1)
- ARSA (arylsulfatase A)
- PVALB (parvalbumin)
- INSIG1 (insulin induced gene 1)
- APOE (apolipoprotein E)
- SERPINB8 (serpin family B member 8)
- CDK5 (cyclin dependent kinase 5)
- CRNN (cornulin)
- ABL2 (ABL proto-oncogene 2, non-receptor tyrosine kinase)
- CD34 (CD34 molecule)
- ARAF (A-Raf proto-oncogene, serine/threonine kinase)
- NELFCD (negative elongation factor complex member C/D)
- CD207 (CD207 molecule)
- B4GALNT1 (beta-1,4-N-acetyl-galactosaminyltransferase 1)
- SOAT1 (sterol O-acyltransferase 1)
- GM2A (ganglioside GM2 activator)
- GRIA3 (glutamate ionotropic receptor AMPA type subunit 3)
- CTSS (cathepsin S)
- IL6ST (interleukin 6 cytokine family signal transducer)
- APOA1 (apolipoprotein A1)
- BCL11B (BCL11 transcription factor B)
- SLC5A7 (solute carrier family 5 member 7)
- LDLR (low density lipoprotein receptor)
- CAV1 (caveolin 1)
- MT3 (metallothionein 3)
- LAMP1 (lysosome associated membrane protein 1)
- CNP (2',3'-cyclic nucleotide 3' phosphodiesterase)
- OSTC (oligosaccharyltransferase complex non-catalytic subunit)
- GRIA4 (glutamate ionotropic receptor AMPA type subunit 4)
- ETFA (electron transfer flavoprotein subunit alpha)
- KIF11 (kinesin family member 11)
- NAGLU (N-acetyl-alpha-glucosaminidase)
- DCD (dermcidin)
- TPP1 (tripeptidyl peptidase 1)
- FUT4 (fucosyltransferase 4)
- TRADD (TNFRSF1A associated via death domain)
- APTX (aprataxin)
- NAGA (alpha-N-acetylgalactosaminidase)
- KLK8 (kallikrein related peptidase 8)
- SKAP2 (src kinase associated phosphoprotein 2)
- SMUG1 (single-strand-selective monofunctional uracil-DNA glycosylase 1)
- SI (sucrase-isomaltase)
- SCARB1 (scavenger receptor class B member 1)
- APOB (apolipoprotein B)
- SORT1 (sortilin 1)
- NR1H3 (nuclear receptor subfamily 1 group H member 3)
- GBE1 (1,4-alpha-glucan branching enzyme 1)
- MAP2K1 (mitogen-activated protein kinase kinase 1)
- DCK (deoxycytidine kinase)
- JMJD6 (jumonji domain containing 6, arginine demethylase and lysine hydroxylase)
- LMO2 (LIM domain only 2)
- SARS1 (seryl-tRNA synthetase 1)
- CEACAM6 (CEA cell adhesion molecule 6)
- TPM3 (tropomyosin 3)
- FBXO17 (F-box protein 17)
- FOXO4 (forkhead box O4)
- CCL19 (C-C motif chemokine ligand 19)
- PLIN2 (perilipin 2)
- CCR6 (C-C motif chemokine receptor 6)
- PGK1 (phosphoglycerate kinase 1)
- FABP3 (fatty acid binding protein 3)
- CCR1 (C-C motif chemokine receptor 1)
- CRP (C-reactive protein)
- CCL20 (C-C motif chemokine ligand 20)
- PMEL (premelanosome protein)
- CCL4 (C-C motif chemokine ligand 4)
- PIDD1 (p53-induced death domain protein 1)
- GRIA2 (glutamate ionotropic receptor AMPA type subunit 2)
- SERPINA1 (serpin family A member 1)
- CCR3 (C-C motif chemokine receptor 3)
- PTGS1 (prostaglandin-endoperoxide synthase 1)
- LRP6 (LDL receptor related protein 6)
- ABCG5 (ATP binding cassette subfamily G member 5)
- ALPG (alkaline phosphatase, germ cell)
- ALPP (alkaline phosphatase, placental)
- ALPL (alkaline phosphatase, biomineralization associated)
- CNOT2 (CCR4-NOT transcription complex subunit 2)
- ICAM1 (intercellular adhesion molecule 1)
- HMGA2 (high mobility group AT-hook 2)
- HSPA4 (heat shock protein family A (Hsp70) member 4)
- CCR7 (C-C motif chemokine receptor 7)
- STAR (steroidogenic acute regulatory protein)
- FTL (ferritin light chain)
- HBA1 (hemoglobin subunit alpha 1)
- GALNS (galactosamine (N-acetyl)-6-sulfatase)

Set: non-langerhans-cell histiocytosis
